negative regulation of endothelial cell-matrix adhesion
Homo sapiens, Gene Ontology annotations

Any process that stops, prevents or reduces the frequency, rate or extent of endothelial cell-matrix adhesion.

Identifier: GO:1904905
Synonyms: down regulation of endothelial cell-matrix adhesion; down-regulation of endothelial cell-matrix adhesion; downregulation of endothelial cell-matrix adhesion
Parent terms: is a negative regulation of cell-matrix adhesion; is a regulation of endothelial cell-matrix adhesion
Regulates: negatively regulates endothelial cell-matrix adhesion
Aspect: biological process
Evidence codes: IDA direct assay

Genes annotated directly (2):
- MIR92A1 (microRNA 92a-1): involved in, IDA (part of negative regulation of sprouting angiogenesis) PMID:19460962
- MMP12 (matrix metallopeptidase 12): involved in, IDA (occurs in mouth mucosa; has input FN1) PMID:29101312
